# HOXB1 (homeobox B1)

Organism: Homo sapiens
Source: RegNetwork

Targets (10):
CREBBP EP300 HOXB1 MEIS1 OTX2 PAX6 PBX1 PKNOX2 SERPINA3 TCF4
